RNA-binding protein and cell line: XRN2 HepG2
Species: Homo sapiens
Database: ENCODE eCLIP, as collected in the RBP Gene Set Collection v1.0
Content: genes whose RNA carries reproducible eCLIP peaks of the protein in the named cell line

Bound RNAs (835):
ISY1-RAB43, NCOA5, ANKS1A, RBMS1, DCAF5, DHRSX, ARHGEF2, NCOR2, RBBP6, SOCS6, RAPGEFL1, LARP4B, E2F3, ANPEP, PTP4A3, STAU1, SQSTM1, PIM3, COL9A3, HSP90AA1, ACAP3, RCN3, EP300, FAM193A, DUXAP9,
H3-3B, HELZ, GET4, HIPK2, TNFRSF19, DHRS2, PCGF3-AS1, PCBP2, SYMPK, MIER2, EDF1, FASN, CDC42EP1, ARID1B, KDM7A, CHD4, ARHGDIA, PLXNB2, YWHAH, RICTOR, PHF20, NAB1, ZNF101, FOXK1, LINC00511,
UBE2W, SLC66A2, MIRLET7A1HG, MAP3K11, HNRNPU, REV1, LAMA5, NME2, CMTM3, BAX, SELENOO, KCNC3, UGDH, TRIM71, BCL6, TSPAN4, LRRC8D, ZFAND5, UBE2N, ZNF3, ABCC3, AFDN, YTHDF1, DLG5, HNF1A-AS1,
ZFAND6, LZTS3, PROSER2, PKNOX1, PACSIN2, SLCO4A1, SKI, SPRY1, ANKRD11, PUF60, ERICH1, MXD4, AKAP8L, MHENCR, NHERF1, FAM193B, EXOC7, CCDC183, METTL26, ETS2, SIK3, LTBP3, PTPN23, CHD9, BRAT1,
JAG1, SLC2A4RG, GTF2IRD1, MRPL38, GLUD1, MBD3, TAF15, ASGR1, MED16, NELFA, ZBTB7B, D2HGDH, ITPA, ZFTRAF1, CTSB, UBE2Z, NPAS2, NAA60, SAMD4B, PLCXD1, SLC4A7, PKD1P6-NPIPP1, SERPINF1, ASAP1, EHMT1,
ATP6V0C, UVSSA, POR, FAM20C, GTF2I, LINC01770, DMPK, FKBP1A, RBPMS, GAPDH, RBM17, ZBED6, TBL1XR1, L3HYPDH, ZNF516, YWHAZ, PTPN12, CXXC5, GALE, NFE2L2, MTCL2, CTNNB1, SUZ12, ZC3H12C, ZNF839,
URGCP-MRPS24, RREB1, SF3A2, SNX9, SYNCRIP, ST20, FASTK, KDM6B, GSPT1, ZBTB1, SCARB1, AKT1, EIF3B, KMT2D, MZF1-AS1, GADD45A, RAP1GAP, FBXL19, GTPBP1, CAPN15, SMARCA1, CNOT1, PIP4K2B, BRPF3-AS1, FXR1,
PKDCC, ARFRP1, FOXO1, R3HDM2, STK40, MFSD12, FAM229A, RNU6-6P, EEIG1, SMAD3-DT, ZNF514, CEP68, ZFR, TNFRSF10D, GPRC5C, TTC38, UBE3A, COQ8A, SLC2A9, XYLB, ATP11A, MIDN, POLG, MAPK6, WDR6,
SHC2, HM13, EME2, SLC2A8, KCTD6, MEGF6, PVALEF, NR2F1, RRBP1, TBC1D9B, BID, HINT1, OLA1, NME1-NME2, ALDH3A2, HNRNPH3, PTBP1, COL18A1, TLK1, ZNF219, POU2F1, FAM107B, OAZ1, BLCAP, CSNK1G2,
CUL4A, SCAF4, ZBTB7A, SH3BP2, PPARA, SMAD2, VEGFA, ZNF512B, NUP153, DNMT3A, PTPRS, ZKSCAN2-DT, MOSMO, GRAMD1A, PRMT5, DUSP16, BIRC6, LMAN2, PUM2, PRDM10, ATL2, HMGN2, ATXN10, PHPT1, FOXK2,
UBE2D3, NAPB, USP12, RAB12, MGAT5, DOK6, SOX12, SATB2, GPX4, LINC00963, MTHFD1L, SHMT2, FAM169A, USP34, THUMPD3-AS1, SHB, CLUH, SNHG26, SRRM2, NPDC1, FLOT1, CHD6, SHANK3, ASMER1, INF2,
AFDN-DT, POGZ, RPS12, DLC1, VDAC1, PDS5B, TRAF4, MXRA8, DRD4, NFKBIA, PPP1R26, SEPHS1, STX16-NPEPL1, FBH1, SMG1P3, MST1P2, STK24, PPP2R2D, MCRIP2, SS18L1, TET3, ARHGEF25, ZNRF3, TRIP12, NOTUM,
PKP4, DENND5B, KSR1, SPIRE2, FMNL2, ACTMAP, MTG1, TRIO, CAMSAP3, TRIB3, MARK4, PTPRK, IGFBP1, SOX9, TCF3, ZC3H7A, LTB4R2, FARP1, USP10, IGF1R, ARID3A, CHRD, ATP2A1, AKAP1, TNRC6B,
LCOR, SURF1, TPI1, MPC1, HP1BP3, TXLNG, SETD1A, SPHK1, DNAJA1, TRABD, ARHGAP27P1-BPTFP1-KPNA2P3, EIF4G3, NRF1, BTBD3, FAM171A1, MEMO1, XPO7, CHFR, APLP2, SAMD4A, ZNF217, SEMA4C, RPL13, ZMIZ1, MBD6,
TMEM276-ZFTRAF1, DTNA, RCC1, RHOF, FBRSL1, NT5DC2, COMT, SP5, NEAT1, SRCIN1, MYC, CRLF1, GNAS, SLC7A1, LIME1, CELF6, BCAR1, RHBDF2, SMARCD2, HGS, TPT1, ATAT1, ZFHX3, ERF, PKM,
MRPL12, ARID1A, CHASERR, UBE2G1, INS-IGF2, RTKN, PCK2, DLEU1, TRNP1, BTBD2, RNU6-32P, TAF4, KIF1C, QSOX2, MVD, ACTB, GAMT, ST20-MTHFS, AMDHD2, TRMT44, MAFG, R3HDM4, SESTD1, MACROD1, ATXN1,
MATR3, ING5, FTCD, SNRNP70, ANKMY1, KIAA0930, EXOC3L4, ELOVL2, LINC01089, ATXN2, MLLT10, JMJD1C, HS3ST3B1, SBF1, ULK1, XYLT2, ZNF629, LITAF, MAD1L1, BRWD1, EPS8L2, MIR4713HG, HABP4, PCMT1, KCNQ1OT1,
EEF1D, TXN, DENND1A, STIP1, ASPSCR1, SMAD4, YWHAH-AS1, DCUN1D2, ZNF580, PKD1P6, PELI1, NAP1L1, SRSF6, CNKSR3, PYGB, SUN1, AGAP3, SIRPA, LENG8-AS1, MGAT4A, TBKBP1, SCAF8, PNRC1, F7, NLGN2,
GPR35, SLX9, E2F4, MAX, HMGA1, PRRC2B, RPL10, SYNGR2, ESRRA, MCRIP1, PUS1, FOXO3, URGCP, UBQLN4, BRD3, DBNL, TNFRSF10B, CCDC106, UBE2K, RUFY1, FIS1, DEAF1, NRIP1, AKR1C1, CAPZA2,
VAV2, HNRNPAB, EHBP1L1, GMDS, LRP5, TNFRSF21, EIF4A2, PPFIA1, TOX3, FGFR1, AMBP, DUSP9, IGF2BP2, MCTS2, RANBP3, HAPSTR1, GNG4, OSBPL2, MMP24OS, MGST2, PLEC, GNAQ, PIM1, TCEA3, PFN2,
ANKRD28, CHMP1A, DDX17, PCF11, FUBP3, KANSL1, STK25, TGIF2, CPSF1, OGFR, PRMT1, RAI1, ASB3, KCMF1, ZBTB2, AJUBA, LGR4, PTDSS2, MIR1281, LTB4R, VAPA, TMC6, NFIL3, BICRAL, SPRED2,
DPY30, TONSL, LINC01341, TTYH3, FOXP4, NME4, SLC22A23, ARL6IP4, SNORC, PRKAA2, MYADM, GUK1, RFC1, ARHGAP17, GOLGA3, YWHAE, CTIF, KANK1, PROC, NIPBL, NPEPL1, EIF4B, UBA1, DAGLA, KPNB1,
ZNF710, SET, PPP3R1, LTO1, SNORD3B-1, TJP1, PVT1, SRPK2, SCARF2, RPS6KA3, IGF2BP3, CASP2, LPP, TUBB3, SLC39A14, MAP1LC3B, RAB43, FAAP20, ST3GAL6, SCMH1, TEX22, DOCK5, CARM1, DHRS3, CPSF6,
ERCC2, PCSK6, ARHGAP5, ACBD4, IMMP2L, C1orf122, SNAI3-AS1, LINC00242, DVL1, RPL28, C19orf25, PRR7-AS1, KLF10, CDC42, PFKL, GPS1, KRABD5, SUB1, ZEB1, MIR17HG, EIF1, CDKN1A, MIR6805, PRRT3-AS1, SH3BP4,
KIAA0232, SMPD4BP, SIRT7, PANK1, ATN1, EIF4A1, IP6K1, TBC1D4, HS6ST1, DBNDD1, ZNF787, AFF1, KLF13, SRC, LARP1, DDIT4, EIF6, MED24, VWA1, KCNIP2, CIC, PURA, TULP4, LPIN2, RPL12,
ABRAXAS1, RER1, SENP3-EIF4A1, AHCTF1, CHN2, EZH2, RNF213, ZBED1, KLHL17, MYH9, CUX1, FBXO17, AGAP1, ZNF358, STK11, UBP1, CAMTA1, BOK, WWC2, B3GNT2, TNRC6A, PTPRN2, GALNS, CHD7, DMTN,
MIR4651, SH3PXD2A, PGAP6, HDAC4, ASGR2, PCYT2, PLCB1, IGF2, SPTBN1, EIF4G1, RFFL, CARHSP1, RXRA, HPCAL1, DHX9, MLLT6, ENO1, DAZAP1, DLG1, RNU6-9, BCL9L, PTP4A1, SNHG29, FBXO31, STAG1,
ATG4B, NEDD4L, DUS1L, PTMA, PHF10, YJEFN3, UBE2E1, LINC00205, PPP6R3, SURF4, ZFPM1, CTDSPL, OGT, ZC3H11A, METAP1, DLGAP4, NDST1, DYRK1A, LPCAT1, NUCKS1, AMN, DOT1L, TLE5, APOB, PPP3CA,
LCAT, TERC, TSEN54, PIEZO1, PHF13, CMIP, REV3L, GNB1, PPP6R2, DNAJC5, SLC26A1, PLXNB1, CHKA, SLC7A5, PLEKHA1, PIP5K1C, KDM5C, AOPEP, SH2B1, MIR3648-1, MAFK, FNDC3B, SMAD3, SETD2, ETV4,
GSE1, HNRNPUL1, RPTOR, GABRE, SLC5A3, AGO2, ACSF2, HNRNPA2B1, MNMIP1, CDYL, TNK2, FAR2P1, WWP1, AKAP8, NAP1L4, FGFR3, AMPD2, NACA, CTBP1, SLC16A3, NKD1, FURIN, RABGEF1, CSNK1D, CREB1,
DUXAP8, SUZ12P1, UBALD1, ANAPC7, ZNF862, MLXIPL, TNS2-AS1, TNRC18, MKNK2, TIMM13, SPATS2L, UBR5, KLF3, BCAM, PAM16, UICLM, SINHCAF, TPM4, ZNF337, LUC7L3, CLASRP, ANKRD18A, ZNF581, CFLAR, ARHGEF10L,
NR5A1, PPIA, MAPK1IP1L, RAN, MTA1, WDR45, CAB39, TBC1D22A, PALS1, ERRFI1, CAPRIN2, NEU4, SEPTIN9, SPIN1, TRIM24, CBX4, TMEM181, CCT6A3P, CHST15, XPO1, HNRNPF, LINC-PINT, RNF114, ZFAND3, MRPS6,
GREB1, ATXN2L, ASB16-AS1, RAC3, CALM2, QKI, ZNF331, TCFL5, BBC3, DMWD, U2AF2, HNRNPH1, TOB1, DGKQ, PANK4, C2orf72, HDLBP, HNRNPA3, KLHDC4, FN3K, RBM14, DIDO1, BDH1, SYNJ2, SHANK2,
RPL38, MIR1915HG, ZMYND8, PLEKHA7, JARID2, ELOA, KLHL8, RBM14-RBM4, SLC12A7, SLC39A10
